# PMC4536747-elife07125s004.xls-Upstream Regulators DOWN 2-Fold-2000-2015 QIAGEN All Rights Reserved

Organism: Homo sapiens
Source: Enrichr library Rummagene signatures
Set type: gene sets mined from supplementary tables of open-access papers
Resource: https://rummagene.com/

Labelled down (164):
HNRNPA1L2 BRD4 TERT CXCL2 ERF EGFR FBXW7 CDK11A HOXB13 SRC MEMO1 GUCY1A1 NDUFAB1 ATF4 UGT2B11 FABP2 RPS14 GLRX3 CXCR2 RPS20 PLSCR1 RPL21 ISX PECAM1 PXN
PCYT1A RBL2 MYOC ENO1 IGFBP5 PIWIL2 UGT2B28 PRKCZ PSMD10 PKM EP300 FN1 PLAC1 A2M AR UGT2B15 RBP3 TOP2A RAMACL NOS3 KDM5A FTH1 LGALS3 ELK1 USF1
VEGFD KDM4C AHR DDX17 ZMIZ2 NUCLEOLIN LIMK1 ESR2 SYVN1 SIN3A PDX1 DYRK1A GLI2 DACH1 ALOX5 TRIB3 ITGB5 MYH9 ACSL5 RUNX3 STAT5B ESR1 VTCN1 FOXO1 SLC20A1
HNRNPA1L3 TDG CARM1 CXCL3 CAVIN1 RFX3 HNRNPA1 EEF1A1P5 RAMAC FTL HIF1A CLDN7 AZGP1 PRKACB KLF10 KAT5 SMO P2RY2 CDK8 IRF2 STAT3 NF1 PRKCE FGFR4 UGT2B10
RPLP2 MED26 CDC45 CDK11B NCK1 E2F1 CEBPA CD28 BCAS3 EIF4EBP1 GLI1 RAC1 NCOA5 CXCR4 MXI1 RBCK1 PRKACA GPBAR1 ATAD2 RPL15 IKBKE FLT4 GTF2I CTNNBIP1 KHDRBS1
SERPINF1 AFF4 BCL11B NUBP1 RBL1 UGT2B7 ZMIZ1 CDC27 EIF2A HSPA5 EIF4E MTBP RNF14 VCAM1 HIC1 UGT2B4 DNAJC3 EEF1A1 SNIP1 HDAC7 RPA2 AIRE GLIPR1 RNF31 PRL
CSF1R SSBP2 SNRK MAML1 UGT2B17 RPRD1B CHD4 DDX5 CXCL1 PMEPA1 CALCOCO1 BAD KRT10 CIP2A

Study: PMC4536747
